Organism: Homo sapiens
Source: Harmonizome dataset DISEASES Text-mining Gene-Disease Association Evidence Scores
Set type: disease
Association: gene-disease associations from automated text-mining of biomedical literature
Measurement: association by text-mining

Genes (46):
KRT1 KRT10 KRT9 KRT2 KRT81 KRT86 TGM1 LORICRIN SPRR1B FLG KRT16 KRTAP11-1 IVL PADI1 KRT6A TCHH PADI3 KRT14 SPRR3 KRT5 KRT6B PADI2 STS KRT17 PPP5C
PPP2CB PPP6C ALDH3A2 ETFA KRT4 PPP1CB PPP3CC PPP3CB PPP1CC PPP3CA PPEF1 SMPD2 KRT15 PPP1CA KRT8 PPP4C PPP2CA JUP RASA1 DES ARSH

Gene list: epidermolytic hyperkeratosis
OMIM mapping confirmed by DO. [SN]. (Human Disease Ontology, DOID_4603)
